Gene list: histone exchange (GO:0043486)
Species: Danio rerio
Database: FishEnrichr library GO Biological Process 2018
Set type: genes annotated to a Gene Ontology biological process

Genes (11):
- anp32e (acidic nuclear phosphoprotein 32 family member E)
- mis18a (MIS18 kinetochore protein A)
- nasp (nuclear autoantigenic sperm protein (histone-binding))
- oip5 (opa interacting protein 5)
- pole3 (polymerase (DNA directed), epsilon 3 (p17 subunit))
- rnf8 (ring finger protein 8, E3 ubiquitin protein ligase)
- spty2d1 (SPT2 chromatin protein domain containing 1)
- srcap (Snf2-related CREBBP activator protein)
- vps72a (vacuolar protein sorting 72 homolog a)
- vps72b (vacuolar protein sorting 72 homolog b)
- znhit1 (zinc finger, HIT-type containing 1)
